Set: THP-1
Species: Homo sapiens
Database: Harmonizome dataset Klijn et al., Nat. Biotechnol., 2015 Cell Line Gene Expression Profiles
Set type: cell line
Association: gene-cell line associations by differential expression of gene across cell lines
Measurement: gene expression by RNA-seq

High expression (1497):
CFD FCER1G PPT1 NFYC YBX1 PPIH ITGB2 CNPY3 ZFP69 FES NFYC-AS1 OTX1 KDM4A-AS1 ZNF691 LOC643072 SMAP2 EXO5 C1orf50 KDM4A ST3GAL3 ZNF684 BST1 SLC2A9 CAP1 HYAL3
SVBP DPP7 TENT5A C1orf54 LOC145783 BMP8B PCYOX1L MRTFA IRF5 P3H1 CAT CARD9 MKNK1-AS1 NLRX1 ZNG1A GPX1 MEF2D IL12RB2 NUDT18 PLPPR3 KIAA0930 KCNQ4 SAMHD1 NUDT7 CCDC71
SZT2 MYO1F PLB1 FRY TCEANC2 TRIM21 PRKCD ZMYND12 SHOX2 KIF17 TOR2A ACCS NDUFAF3 TDRD7 FUT4 COL9A2 PPCS RNASET2 SLFNL1-AS1 TNFAIP8L2-SCNM1 NAGA GFI1 SCNM1 DCAF12 PRSS36
ERMAP MED8 FOXJ3 GPSM3 HDAC10 GRK2 MKNK1 RNF166 GRN SCMH1 IL6R PLEKHA8P1 CPT2 SRF SLC66A1 ITGAX JMJD1C-AS1 NCSTN RNH1 LINC00482 NAA80 SATB1 ADCY9 LOC153684 MICAL1
TLDC2 CAMK1 STING1 MRPL37 TKTL1 CSF1R WDFY2 SRRM2-AS1 TTC7A PYCARD PIWIL4 SENP6 CYB5R5 MFSD2A ADPGK ATF6B TPP1 SFT2D1 SIMC1 DZANK1 PYCARD-AS1 ADGRA2 TSPO MAN2B2 FCGRT
GRB2 ARPC4-TTLL3 LOC100506014 PBX3 MIR3916 TMPPE IRF2BP2 GRIN3B CFP MR1 STAC3 DENND1A PARP8 SLC75A1 CEBPA KTI12 GLYR1 PHLPP1 RXRB DHRS4L2 PACC1 ZNF117 MFSD1 IL10RB PPIC
ITGAM ADPGK-AS1 PSMB10 PYCR2 ARPC4 TXNIP SEZ6L2 CD4 ATP8B3 UBA7 CTPS1 DAZAP2 VPS52 AKR7A2 PLD3 CYBA TEP1 GALT LOC100506804 LOC100506114 FAM120B CDC20 LTC4S NRGN OAZ1
BRPF1 RNF220 ZMPSTE24 WDR91 NAPRT CDKN2C PPIE TRIM35 GHRL EIF4G3 DGKZ SNX3 CLTCL1 DDOST FAM78A NIM1K ZBTB48 PTPN7 NCKAP1L CBL CD68 HGSNAT RLF FIG4 FLOT2
ROGDI TBC1D13 VPS11 UQCC4 TAF5L RNASEL MOSPD3 COX7A2 CCDC88B PDE7A GPAA1 STXBP2 CDC50A ALAD SRGAP2B SNAI3-AS1 ARHGAP17 CYBC1 ZNF124 HIVEP3 PRR13 ARFGAP2 LYST P4HB PGLS
CHKB LRRC8C CATSPER1 GMIP SDHAF4 ERMARD SCAF8 TBP ABHD15 SMARCA2 FPGT-TNNI3K ZFP36L2 AK2 GPR160 PPP1R27 TPCN1 RING1 NAIP LAMTOR2 CDK20 ATXN7L1 KLHDC3 PLCB2 PSTPIP1 ZNF669
ZNF516 C6orf120 ZBTB34 L3MBTL2 RC3H1 SNX32 PABPC4 ECHDC2 DEF6 ZNF169 IKBKB SRGAP2 ZFP69B CITED2 APOBR LOC100653137 CDH23 VESTAR RPS10-NUDT3 TRPM2 CPM LOC100131655 LOC401320 IL17RA MIF4GD
MYO18A PIK3CD MYBPC3 CHD1L RAD54L CMA1 ARPC5 LOC100129924 MIP PTGER4 ARHGAP9 ARMC5 ZNF500 AIG1 ARHGEF1 GPBP1L1 SATB2 SOWAHD ANO6 SIRPB2 FTCDNL1 SLC38A10 KCNJ5-AS1 RAB4A RNY5
PDE3B DNAJC27-AS1 WAS GUSBP4 SLC12A9 GGA2 LOC100652999 WDR5 MVB12B VAMP8 MAN2B1 NUDT16L1 KDM2B TBC1D5 JMJD4 SETDB1 CHID1 TFCP2 ARMH1 ACRBP DISC1 OSBPL5 PSD4 ARNT SMYD3
RUNX1 ANAPC2 TMT1B ABHD16A TMCC1-DT LOC100288778 RASGRP4 ANKRD13D C1orf162 HCG25 LOC730098 CMYA5 FBXL12 USP4 OSGEP RSPO1 EDF1 EMILIN2 DENND4B PAQR8 RAC2 KCNAB2 LTB4R2 LOC100130093 LOC441124
NUDT3 RGS19 MIR9-3HG SPHAR HMGN3-AS1 TMEM203 TARBP1 RNF146 PTDSS1 BAHCC1 TMEM250 LAT2 CC2D1B ZNF408 SKIDA1 LRRC41 BAIAP2-DT DNPH1 HIPK1 HINFP PHF10 TMEM218 LGALS9 CST3 LRCH4
PSKH1 LOC284837 LOC100506544 LOC100131564 CALM3 CTSW UQCC2 CALR C2 HDDC2 TRAPPC6A HIPK3 BAP1 CCDC30 RPS6KA1 ZBTB22 OTULINL STAR VPS28 ARSD TADA3 DOK1 NELFB SH3BGRL ATG16L2
SLC11A1 EXOC8 OGG1 RIMS3 MCM9 FAM193A TJAP1 ZNF619 ANXA2R ZNF438 ASB16-AS1 CD302 TBC1D22B MAN2C1 SEMA3F-AS1 MYL5 TIRAP ARSA GMFG IBA57 ABHD14A RFX2 FHIP1B TMEM266 SLC2A5
GGACT PRPF38A LOC100287042 MRPL18 TSNAX-DISC1 SCOC-AS1 ZNF789 ERLIN2 YY1AP1 ADCY4 SUZ12P1 MBNL1 ATF7 ERV3-1 MED28 RNF130 FANCE VLDLR ZNF230 MYO15B NUDT2 CEBPD PGBD2 GSEC THBS4
PRRC2A COQ8A TOMM6 FBXO10 TMEM121B APLP2 PCP2 RILPL2 COMT BCOR POLR3GL LINC00926 GGA3 GLO1 TOMM40L SERPINB8 NCKIPSD TMEM219 MSH5 AGO4 MSRA SUMO3 LAPTM5 ZNF646 C1orf35
ANP32A-IT1 PIGS DNM1P35 SNAI3 TRIM14 TECR RBM5 CES3 TAB1 ACACB ZBTB47 CD37 ZNF658 AARS2 SLC2A4RG POLDIP3 CATSPERE MTFR1L PDZD7 PNPLA3 TRIT1 TRMT2A MACROH2A1 SLX4 PNCK
SIPA1 CHADL SEMA4A RNPEP LDHAL6A LY6G5B RNASEH2B RPS10 ZNF76 NXF1 INTS9 CCAR2 ZNF672 B3GNT7 GPANK1 ARAP1-AS2 ACAD10 PRPF3 CDAN1 STK10 DUSP7 ZNF174 GJD3 QSOX1 SERPINF1
BAG1 TMEM170B ERP29 APAF1 SLC25A19 MEIOB GRAMD4 HERC2P2 PTK2B NR1I3 MIR1282 FBXW5 RGS14 USF1 MTMR14 ARHGAP30 CHFR MUS81 VPS37C BSG WHAMMP1 LINC01140 CNIH4 CARD8-AS1 ZNF692
AIFM3 AARSD1 NENF ZNF670 WHAMMP3 FGD3 PSMB8 MIR4761 NSMAF MED18 UBAP2 SNRPC ZNF276 MSH5-SAPCD1 RHOA LINC00910 ARHGEF2 ZNF93 LYL1 PRSS12 RBM5-AS1 RHOG SYMPK ITPR1 GHRLOS
EEF2K PBX2 FAF1 ABRACL LOC100129534 LOC100505991 TXNDC12 UHRF2 EP300 TFAP2E ADCK5 CCDC12 NSUN4 PPP6R1 FAM86B3P MBNL1-AS1 STRADA RRP8 SEC63 ITIH4 ZNF526 PLAC8 PHF7 TESMIN RREB1
CDK19 LOC202181 EMC10 PIGZ AFF1 TRIM11 NUP210 HCLS1 RABL6 FLRT1 ARMC2 INSR SH3BP5L CFAP119 BRI3BP ATP6V0B LOC100506354 FAM228B EHMT1 HEXA-AS1 GHDC FBXO9 RFT1 PTOV1-AS1 EFCAB14-AS1
PABIR1 SLC25A41 CASS4 SSPOP B3GALNT2 AGER LINC00921 COLGALT1 GSTM1 ARHGAP45 GNPTG ADNP2 NEK6 BAZ1A HDAC3 POLE4 RCOR1 GALK1 RNF31 BACE1-AS CIDEB NFX1 SDCCAG8 PLPP6 ARAP1
PROCA1 GNAQ ACTMAP ZNF592 WDR27 ARSB DOK3 BRD3 IL18BP SLC17A5 NDUFC1 PKIB QRICH1 ZCCHC3 CPEB2 HMGN3 LINC00847 KIF28P EDEM1 CRY2 SPATA32 COX19 MIR3934 MRC2 RUFY1
FSAF1 PNRC1 SEMA3G KLF11 TEX264 H6PD SEC16B LAMB2P1 ASB16 TAPT1-AS1 BRD2 DGAT1 TOP1MT CAPZB GNPAT GNAI2 PPP1R21 DENND3 NFKBIE FBXO42 RFXANK RPS15AP10 ABCA2 ARPC2 SELPLG
MRPL23 EXOSC3 TBX19 OPRL1 SLC25A1 TMEM91 NOD1 NFE2 PYM1 ELF4 SUN2 LOC100288798 INKA1 CLK2 SHARPIN PIP4P1 ITM2C NOCT ACSBG2 PLA2G15 UNC93B1 RUNX2 TMEM59 LY75-CD302 PREB
PTPN18 TMEM175 SLC44A1 PREX1 TMPRSS9 MYB SERF2 S100A4 ATP13A1 PXK METTL17 DEXI TRABD ITGAL UAP1L1 MYCL STIMATE IRAK1BP1 ZNF225 HCST CORO7-PAM16 CSNK2B TRAF3IP3 ZC3H10 RELT
TIGD5 ZNF385A C2orf92 ZMYND19 TTC16 MGST2 TMOD4 SKIC2 BACE1 SCAMP2 CORO7 HDAC5 VRK3 ZFP36 CCDC61 GSDMD UBL7-DT TTLL1 TNFSF13B NUCB2 SMIM19 SPPL2B DCTN3 HNRNPU SUGP1
METTL26 SPATA31H1 ARL8B CPNE2 RPS8 SESN3 SNORD48 DR1 JAK2 ABCC6 SLC19A1 BAG6 ZSWIM3 GAB3 PIP5KL1 ELF1 GAS6 LOC646471 C22orf46P NDUFA3 SNORA55 NOL6 DNAH1 HEXB CHKB-CPT1B
HYI SIRT7 ARHGAP4 NPHP4 CDK13 ZNF671 APRT MCM3 SF1 ZFTRAF1 SAP25 ROBO3 NAAA SLC27A3 EBLN2 ZCWPW2 SF3B5 HMBOX1 DDX60L WNK1 PNPLA7 MAFG BCL2 R3HCC1 NOMO1
LMAN2 PPP1R12C NREP MIR1915HG DNAJC4 FKBP8 ZNF439 PSMG3-AS1 GPR146 PLAGL1 TSSK6 CD81 RECK BLOC1S3 APH1A CARD8 PHIP CLN6 ARID3A GUSB FCHSD1 ZNF333 ARRDC1 FYRD1 CYB561D1
TMBIM4 UBP1 FBXO4 PMPCA LCP1 EEF1AKMT1 MGAT2 RPL30 RHPN1-AS1 MTHFR SLC39A3 SELENOH MYH7B NAIF1 RABL2A COP1 ADAMTSL4 VPS39 GUCD1 ORAI3 ERICH1 DHRS4L1 SPIDR RN7SK RPL29
ASH2L IL11RA MT1F MYPOP DCPS AGAP2 LDHD GTF2B RUSF1 TBCC NSF APEX1 MTM1 ZNF223 IL10RB-DT RASSF4 EFCAB14 IDUA NDUFB1 TBCE ZNF710 CNTRL USP46-DT TMEM128 KCP
SAPCD1 YJU2B TELO2 ZNF700 MRPL55 PIGB CTBP1-DT RSKR SLC5A2 CHSY1 UBAC2 MXD4 AGPAT2 LTB4R NCF2 TREX1 MPND TRIM13 DRC8 WDR88 SNORD52 TYK2 REPS1 MGAT1 SCAF11
PIK3CB CTDSP1 PIAS1 IFT122 ZNF865 DEPDC5 NUDT14 PCDH12 IST1 FMO5 RECQL4 C19orf38 YJEFN3 MIR639 FBXL20 GLMN DDX41 SH3BP2 CDK10 MPG RAD9B ACOT8 ARF1 LOC100506844 NEK9
HDAC4 EAF2 HERC2P9 SETDB2 TOE1 FRAT1 GAREM2 CZIB CCDC183 ZNRF2 NFRKB GRIN2D PLCG2 EP400P1 TOR4A H3-3A MTRES1 LOC283887 PRMT6 SCARF1 TRERF1 TXN2 RNF26 SNHG32 TUBGCP6
ABCB10 GAA VMAC ELAC1 SYNCRIP CES2 RINL DCTN5 B3GALT6 PAPLN CCER2 ERP44 PARP1 NFKBIL1 SESN1 SEC16A TPK1 TCIRG1 LOC100506746 KLHL26 KLF16 LOC124685 SIN3A LOC286367 LOC100129034
USP19 TEC LOC100286925 TMEM179B LOC653160 DHRS4 ACOX3 FAR2 ERCC2 TOP1P1 ELP3 AP4B1 PDCD2 TTLL3 TRAPPC11 EDEM3 MYO1G GGT1 C5 LINC01176 MAPK14 TP53BP2 ST7L TMEM161B-DT SERHL
RXRA SETD1B RCL1 CTSS PNP DLEU2 SLC35A1 ARHGDIB OS9 PTPN6 MIR4800 HEXD MAP4K1 YLPM1 RAB27A WASH2P SLC15A2 BRF2 COX20 AGPAT3 PIDD1 LOC100505564 ZNF213 GPATCH2L CAMKK2
MYL6 RSPH3 PPP1R9B LCMT2 MAP3K1 SKI KAT8 ARRDC2 PRDM10 AP4B1-AS1 ARID1B UQCRH SRRM1 AHRR UCP2 ZNF687 CUL9 SERHL2 CHAMP1 FOXRED1 TMEM258 TUSC2 AKAP8 TMEM69 GALR2
ARHGEF6 MIR761 BTBD2 WASF2 ANPEP NMI DELE1 NECAP2 STIMATE-MUSTN1 SNUPN C16orf86 SNX11 NDOR1 GLIPR2 ZMYM3 PGM2 SLC66A2 CCDC13 HESX1 ZCWPW1 SEC14L1P1 DENND6B PATL2 RPAP3 USE1
TMEM131L RTCA-AS1 CLCN7 FRAT2 DUSP3 DGAT2 LMNTD2 ANKRD24 ELF2 PEX11B COMMD6 SCCPDH TAOK3 TMEM35B MBD6 LINC01547 NAPSA NRN1L PLA2G4B TMEM42 NUP133 GABPB2 LOC100506518 ZNF296 BAK1
E2F4 VPS26B IMPDH1 DEGS1 ZNF496 PHKG2 ZNF629 TTN-AS1 ACTR2 MTFR2 ARID2 NDUFS3 LYRM9 PI4KB ADCY7 INIP TRMT10B DRC12 TSC22D4 LSM6 LOC100510710 NDUFA13 HVCN1 ELL ISG20L2
IFT25 CAPZA1 TPM3 PGAP3 RBM15 AMIGO3 UBAC1 IRX5 GANAB CCDC154 STK11 ZNF200 MAU2 SCP2 ASXL2 LOC100506606 B4GALT3 FRS3 LOC100506302 RGL4 KDM3B GANC ACKR2 STIM1 THEMIS2
DENND4A SAXO4 ARID5A MCMDC2 IP6K1 CORO1A EIF4EBP3 ZSCAN32 LPAR2 NLRC3 GOPC ODF2 TPST2 KRTCAP2 UCN ALPK3 PLEKHO2 HERC2P10 GPT EGLN1 COMMD3 ITGB7 SIGLEC10 LRRC14 PGAM2
PIPOX REX1BD PSEN1 BEGAIN GNMT PHPT1 SIK3 ORC1 APOC1 ZNF414 NDUFA6-DT MOB3A SLC26A1 PXMP2 ELOVL1 GNB5 UQCRHL RASSF5 INTS6-AS1 DEAF1 MRPL16 ATP5MC2 MBD1 PIGM RGL2
ZNF141 MIR4687 ARPC3 UBE2Q1 UFC1 USP20 PAN3-AS1 KLHL36 NCK2 NAT1 MEI1 CPQ B3GNT2 LOC100506679 KCNQ1 GARIN5A GLB1 ANKMY1 SRP54-AS1 LINC01347 DAXX CCDC28A MTHFSD UBA52 ICAM3
PHYKPL TAF8 C8orf44-SGK3 RITA1 RPL27A C8G KIAA1614 TATDN2 C2CD2L ZYX APBA1 EHMT2 MTF1 RELL2 ZNF575 RUMY2 ARID1A VPS33B ZNF263 GIT2 SNHG6 SLC25A6 MAGOH STARD4-AS1 CCDC183-AS1
IVD FOXD2-AS1 SNAP47 CCDC159 BRD3OS ARRDC4 ATG7 DCLRE1B PEX6 CENPBD1P GIPR AUP1 CDC14A LOC100147773 CDPF1 TRIM46 LINC01023 VPS35L LOC100507419 INTS3 NDUFS2 PSMB8-AS1 UCP3 SNORD38A MED30
LRRC24 MUM1 FUS LOC100289580 PIP4K2B GATM USP2 GIGYF2 SGK3 LOC643387 PI4KAP1 CCT6A3P R3HDM2 BCL2L11 SREBF2 SRD5A3 OSTF1 GLUD2 GRIPAP1 LINC01126 SCAF4 AP1S2 TMEM44-AS1 TMEM229B TRAPPC5
CRNDE SNRK MPC1 NSMF UQCR11 COX6C COMMD5 DBNL TPT1 PIP5K1C KAT7 ABCD1 NLRC4 MID1IP1 C21orf58 SSNA1 CCDC32 PREP ARHGEF39 RPS10P7 DCAF7 NDUFAF8 PPFIA4 TFEB RPP25L
PI4KAP2 MSRB1 CDC42SE1 AOX2P ZSCAN5A NDUFB11 ATP5ME BICRAL ZNF318 ZFP41 ZNF574 PATZ1 CEPT1 PTMA TAF11 ZBTB24 KATNA1 UBE2E2 FAM32A PISD FAM117A MT-TT MPPE1 SH3BP1 CAPN3
POLD1 FOXH1 TUBA8 SPACDR ZNF274 NOMO2 MAP3K11 PHF12 TMEM259 PRRG4 PAXX ECM1 BCKDHA LOC100506321 FBXL5 EEF1AKMT3 PTGS1 RHBDL1 PIEZO1 CSK NXT2 DAGLB RENBP ZNF707 BIK
UVRAG MAZ CREG1 NDUFV3 C6orf89 PARP10 LOC644961 DCAF8 INTS10 COPE MARCHF3 ZNF189 MAN1B1 ASCC2 ATG13 NRDE2 FBXL8 PPP6R2 MED13L DHODH ZNF764 SF3A2 TAPBP CCDC78 SLC49A3
FERMT3 TMA7 BIN3 ARHGAP1 CTDP1 EOLA1-DT RAB40C CSNK1G2 GBA1LP TNRC18 STRIP1 JMJD7-PLA2G4B TSPOAP1-AS1 ZBTB3 MRPS14 ACADM GLE1 CHERP ILKAP PFKL SH3KBP1 CLIC1 TOR3A TCTN1 RNPC3
NUP214 TADA2B PRCC SIAE RAD51D KLHL12 NPIPA2 SLC35E2B UNC79 RBM22 GLI4 TMEM39B LOC100289511 ZNF417 NIPSNAP3B SMPD5 TNFRSF1B TADA2A INPP5B ZBTB7B MSN ZXDC TIMM29 RPL8 IRF3
LINC01061 IGFLR1 CDCP2 SCO2 FOXN3-AS1 CRELD1 MARCHF2 ARPC1B METTL25B SUGP2 MAD2L1BP SH2B2 ABHD17A LOC646719 LATS1 SLC38A12 EIF2B5 ANAPC5 ATP6V1B2 NUDT16 SEPHS2 TRIM72

Low expression (130):
RAP2A LOC642423 CCSER2 LOC440300 GOLGA2P7 PIP5K1A BTRC FUNDC1 HIVEP1 ARHGAP5-AS1 OSBPL11 ASAH2B TRIM39-RPP21 ELOVL6 CDC25B TRIM37 RPP21 SAMD8 CASK SGMS1 MFN1 EMD RUFY2 GOT1 KDM6A
SPATS2 HACD3 MBNL2 TRUB1 LARP4 ATE1 BPHL SRD5A1 CACUL1 CCDC186 RBBP9 ARL5B LRP2BP ACBD5 TRIM26 IDE KIF3A LZTS3 LINC02210 MIS12 ZNF112 NPHP1 NEDD1 PARG ZC2HC1A
FLOT1 ARHGAP5 TM9SF3 YME1L1 ECT2 UBE2D1 NDUFA9 CYP3A5 CREM VEZT VARS2 MPZL1 SEC23A SLC31A1 ZRANB1 PDZD8 SGPL1 NECAP1 NAMPT ANKRD26 MIR2110 MORN4 DUSP1 PAPSS1 SDHAP1
LCOR DZIP3 PRKCI DDX21 CEP55 KIF11 GPAM TRIM39 TVP23B SNX25 KLC2 SLC18B1 GARRE1 DLGAP1-AS2 DCUN1D3 HMGN2P46 PAFAH1B1 ZNF37A ARF2P FGD6 RABGAP1 PLEKHA8 BCCIP PTPN4 RAB30
KIFBP TACR2 RNU7-1 KIF5B FARP1 ARHGAP12 B4GALT4 TASOR2 MTA3 ZNF487 FKBP4 CCDC47 SYNE2 NFIB EEF1E1-BLOC1S5 PRKAG1 KLB PIK3C2A ZNF286A GLRX3 RACGAP1 ANXA7 CHUK EXOC2 SENP1
PLA2G12A PPP1CB NAGS DDX50 KTN1
